Organism: Homo sapiens
Source: Enrichr library MAGMA Drugs and Diseases
Set type: genes mapped to variants associated with a trait
Resource: https://github.com/nybell/drugsets/tree/main/DATA/GENESETS

Genes (30):
- ABI1 (abl interactor 1)
- ABL1 (ABL proto-oncogene 1, non-receptor tyrosine kinase)
- ABL2 (ABL proto-oncogene 2, non-receptor tyrosine kinase)
- BCR (BCR activator of RhoGEF and GTPase)
- BRAF (B-Raf proto-oncogene, serine/threonine kinase)
- CDK19 (cyclin dependent kinase 19)
- CDK8 (cyclin dependent kinase 8)
- EGFR (epidermal growth factor receptor)
- ERBB2 (erb-b2 receptor tyrosine kinase 2)
- FGFR1 (fibroblast growth factor receptor 1)
- FGFR2 (fibroblast growth factor receptor 2)
- FGFR3 (fibroblast growth factor receptor 3)
- FGFR4 (fibroblast growth factor receptor 4)
- FLT3 (fms related receptor tyrosine kinase 3)
- KDR (kinase insert domain receptor)
- KIT (KIT proto-oncogene, receptor tyrosine kinase)
- KRAS (KRas proto-oncogene, GTPase)
- LCK (LCK proto-oncogene, Src family tyrosine kinase)
- LYN (LYN proto-oncogene, Src family tyrosine kinase)
- MET (MET proto-oncogene, receptor tyrosine kinase)
- PDGFRA (platelet derived growth factor receptor alpha)
- PDGFRB (platelet derived growth factor receptor beta)
- PIK3CA (phosphatidylinositol-4,5-bisphosphate 3-kinase catalytic subunit alpha)
- RET (ret proto-oncogene)
- RIPK1 (receptor interacting serine/threonine kinase 1)
- RIPK2 (receptor interacting serine/threonine kinase 2)
- RIPK3 (receptor interacting serine/threonine kinase 3)
- SRC (SRC proto-oncogene, non-receptor tyrosine kinase)
- TEK (TEK receptor tyrosine kinase)
- YES1 (YES proto-oncogene 1, Src family tyrosine kinase)

Gene set: Ponatinib
